Organism: Homo sapiens
Source: Enrichr library Rummagene transcription factors
Set type: gene sets mined from supplementary tables of open-access papers
Resource: https://rummagene.com/

Genes (46):
- ATF5 (activating transcription factor 5)
- BTG1 (BTG anti-proliferation factor 1)
- CCL1 (C-C motif chemokine ligand 1)
- CCL18 (C-C motif chemokine ligand 18)
- CCL2 (C-C motif chemokine ligand 2)
- CCL3 (C-C motif chemokine ligand 3)
- CCL3L1 (C-C motif chemokine ligand 3 like 1)
- CCL3L3 (C-C motif chemokine ligand 3 like 3)
- CCL4 (C-C motif chemokine ligand 4)
- CCL4L1 (C-C motif chemokine ligand 4 like 1)
- CCL4L2 (C-C motif chemokine ligand 4 like 2)
- CCL7 (C-C motif chemokine ligand 7)
- CCL8 (C-C motif chemokine ligand 8)
- CCR5 (C-C motif chemokine receptor 5)
- CD44 (CD44 molecule (IN blood group))
- CXCL1 (C-X-C motif chemokine ligand 1)
- CXCL2 (C-X-C motif chemokine ligand 2)
- CXCL3 (C-X-C motif chemokine ligand 3)
- FGD2 (FYVE, RhoGEF and PH domain containing 2)
- HIVEP3 (HIVEP zinc finger 3)
- IL1A (interleukin 1 alpha)
- IL1B (interleukin 1 beta)
- IL1RN (interleukin 1 receptor antagonist)
- IL4I1 (interleukin 4 induced 1)
- INHBA (inhibin subunit beta A)
- LYN (LYN proto-oncogene, Src family tyrosine kinase)
- MX1 (MX dynamin like GTPase 1)
- MX2 (MX dynamin like GTPase 2)
- NINJ1 (ninjurin 1)
- P2RX7 (purinergic receptor P2X 7)
- PARP10 (poly(ADP-ribose) polymerase family member 10)
- SECTM1 (secreted and transmembrane 1)
- SLA (Src like adaptor)
- SLC1A2 (solute carrier family 1 member 2)
- SLC43A2 (solute carrier family 43 member 2)
- SLC43A3 (solute carrier family 43 member 3)
- SOD2 (superoxide dismutase 2)
- SRGAP2 (SLIT-ROBO Rho GTPase activating protein 2)
- STAT1 (signal transducer and activator of transcription 1)
- STAT4 (signal transducer and activator of transcription 4)
- TMEM106A (transmembrane protein 106A)
- TNF (tumor necrosis factor)
- TNIP1 (TNFAIP3 interacting protein 1)
- TYMP (thymidine phosphorylase)
- VAV3 (vav guanine nucleotide exchange factor 3)
- WTAP (WT1 associated protein)

Set: PMC7780220-12943 2020 1301 MOESM8 ESM.xlsx-Fig 4G STAT1 motif-Summary Genes Regulated By SEs Which Contain STAT1 Motifs STAT1
Study: PMC7780220
